Organism: Saccharomyces cerevisiae
Source: YeastEnrichr library PPI Hubs BioGRID 2018
Set type: interaction partners of the named gene

Genes (60):
MEX67, LSG1, CCT8, REA1, RPF2, MTR2, RIX1, RPL6B, GIS2, RPL30, NOP53, RPL5, DHH1, CCT4, RPL7A, MRT4, APM1, RPL1A, NOG1, RPL4B, RPC82, RPL4A, CMR1, HHF1, RPL25,
CIC1, NOG2, YRA1, NOP7, RPL3, SBP1, IPI3, CHA1, HHT2, ARX1, NUG1, RPL12A, NOP15, RLP24, RPL38, RPL27A, MPT5, RPL20A, ERB1, VAM6, TIF6, RSA4, ALB1, IPI1, RPL36B,
BUD20, HHT1, CBC2, RPL8B, RLP7, SPT21, HHF2, RRP17, NAP1, NSA2

Set: SDA1
